signal recognition particle
Xenopus laevis, Gene Ontology annotations

A complex of protein and RNA which facilitates translocation of proteins across membranes.

Identifier: GO:0048500
Parent terms: is a ribonucleoprotein complex; part of cytoplasm
Child terms with annotated genes: signal recognition particle, endoplasmic reticulum targeting (7)
Aspect: cellular component
Evidence codes: IEA electronic annotation

Genes annotated directly: part of, IEA (9):
- srp14.L (signal recognition particle 14kDa L homeolog)
- srp14.S (signal recognition particle 14kDa S homeolog)
- srp19.L (signal recognition particle 19kDa L homeolog)
- srp19.S (signal recognition particle 19kDa S homeolog)
- srp54.L (signal recognition particle 54kDa L homeolog)
- srp54.S (signal recognition particle 54kDa S homeolog)
- srp72.S (signal recognition particle 72kDa S homeolog)
- srp9.L (signal recognition particle 9kDa L homeolog)
- srp9.S (signal recognition particle 9kDa S homeolog)

Further genes annotated to more specific terms (2):
- srp68.L (signal recognition particle 68kDa L homeolog)
- srp68.S (signal recognition particle 68kDa S homeolog)
